microRNA set: Pwp2p-containing subcomplex of 90S preribosome (GO:0034388)
Species: Mus musculus
Database: miEAA, GO Annotations indirect mature

microRNAs (5):
mmu-miR-127-3p, mmu-miR-329-3p, mmu-miR-362-3p, mmu-miR-468-3p, mmu-miR-654-3p
